Organism: Homo sapiens
Source: miEAA, NPInter mature

microRNAs (40):
- hsa-miR-302c-3p
- hsa-miR-302a-3p
- hsa-miR-17-3p
- hsa-miR-520c-3p
- hsa-miR-302d-3p
- hsa-miR-3121-3p
- hsa-miR-378a-3p
- hsa-miR-378b
- hsa-miR-302b-3p
- hsa-miR-302e
- hsa-miR-4296
- hsa-miR-106a-3p
- hsa-miR-1200
- hsa-miR-3190-5p
- hsa-miR-760
- hsa-miR-520a-3p
- hsa-miR-520d-3p
- hsa-miR-20b-3p
- hsa-miR-520b-3p
- hsa-miR-541-3p
- hsa-miR-378c
- hsa-miR-769-3p
- hsa-miR-330-3p
- hsa-miR-4265
- hsa-miR-93-3p
- hsa-miR-744-3p
- hsa-miR-665
- hsa-miR-373-3p
- hsa-miR-106b-3p
- hsa-miR-2278
- hsa-miR-372-3p
- hsa-miR-20a-3p
- hsa-miR-422a
- hsa-miR-520e-3p
- hsa-miR-125a-3p
- hsa-miR-4322
- hsa-miR-512-3p
- hsa-miR-326
- hsa-miR-519d-3p
- hsa-miR-526b-3p

microRNA set: ZDHHC9
